Compound: IBUPROXAM
Species: Homo sapiens
Database: Probes & Drugs

Targets (7):
- ALOX5 (arachidonate 5-lipoxygenase): inhibitor; cellular pActivity 4.97
- CHRM1 (cholinergic receptor muscarinic 1): cellular pActivity 4.7
- CXCR1 (C-X-C motif chemokine receptor 1): inhibitor
- CXCR2 (C-X-C motif chemokine receptor 2): inhibitor
- PDE4A (phosphodiesterase 4A): biochemical pActivity 4.62
- PTGS1 (prostaglandin-endoperoxide synthase 1): cellular pActivity 5.0
- PTGS2 (prostaglandin-endoperoxide synthase 2): cellular pActivity 5.0
